# embryonic camera-type eye morphogenesis

Organism: Danio rerio
Source: ZFIN single-gene phenotypes, by affected structure or process
Aspect: biological process

The process in which the anatomical structures of the eye are generated and organized during embryonic development.

Genes whose perturbation gives this phenotype (7):
- lum (lumican): (process quality) WT + MO1-lum ZDB-PUB-100621-26
- bicdl1 (BICD family like cargo adaptor 1): (disrupted) WT + MO1-bicdl1 + MO2-bicdl1 ZDB-PUB-100408-14
- wdr43 (WD repeat domain 43): (decreased process quality) wdr43<tft001/tft001> ZDB-PUB-140410-25
- alx1 (ALX homeobox 1): (decreased process quality) WT + MO1-alx1 ZDB-PUB-121019-16
- znf703 (zinc finger protein 703): (disrupted) WT + MO1-znf703 ZDB-PUB-090204-20; (disrupted) WT + MO2-znf703 ZDB-PUB-090204-20
- rbm24a (RNA binding motif protein 24a): (decreased process quality) WT + MO6-rbm24a ZDB-PUB-191212-11; (decreased process quality) WT + CRISPR2-rbm24a + CRISPR3-rbm24a ZDB-PUB-191212-11
- znf503 (zinc finger protein 503): (disrupted) WT + MO1-znf503 ZDB-PUB-090204-20; (disrupted) WT + MO2-znf503 ZDB-PUB-090204-20

Further genes annotated to more specific terms (29):
vsx2 draxina traf4a lama1 efnb2a paf1 ntn1a foxd3 adamts16 rerea pax2a tfap2a rax sema6a lamb1a sufu eftud2 plxna2 foxc1a fzd8a tln1 plxna1a rarga slbp pitx2
hspa8 emx2 sema6ca mab21l2

Identifier: GO:0048596
Parent terms: is a embryonic eye morphogenesis; part of embryonic camera-type eye development; part of camera-type eye morphogenesis
Child terms with annotated genes: optic vesicle morphogenesis (5); embryonic camera-type eye formation (28)
